# PTENP1

Organism: Homo sapiens
Source: miEAA, NPInter mature

microRNAs (6):
- hsa-miR-143-3p
- hsa-miR-193b-3p
- hsa-miR-19b-1-5p
- hsa-miR-205-5p
- hsa-miR-4770
- hsa-miR-6088
